Cell type: Oviduct cells, Ovary
Species: Drosophila melanogaster
Database: singleCellBase
Papers: A single-cell atlas of adult Drosophila ovary identifies transcriptional programs and somatic cell lineage regulating oogenesis
Tissue: Ovary

Markers, PMID 32339165 (1):
abd-A
